Organism: Homo sapiens
Source: Harmonizome dataset GeneRIF Biological Term Annotations
Set type: biological term
Association: gene-biological term associations from literature-supported statements describing functions of genes
Measurement: association by literature curation

Genes (21):
ABCB1 ABCG2 ABL1 BCR CSF1R EGFR FIP1L1 GSK3B HTRA2 IL6 KIT LCN2 LEP PDGFRA POU2F1 PTGS2 PTPN2 SERPINF2 SLC22A1 TERC TRPM7

Set: mesylate
